macrophage activation
Homo sapiens, Harmonizome dataset GO Biological Process Annotations 2023

A change in morphology and behavior of a macrophage resulting from exposure to a cytokine, chemokine, cellular ligand, or soluble factor. (Gene Ontology, GO_0042116)

Link: http://amigo.geneontology.org/amigo/term/GO_0042116
Set type: biological process
Association: gene-biological process associations from curated gene annotations
Measurement: association by literature curation

Genes (36):
- MAPT (microtubule associated protein tau)
- C5AR1 (complement C5a receptor 1)
- IFNG (interferon gamma)
- SBNO2 (strawberry notch homolog 2)
- CD93 (CD93 molecule)
- JAK2 (Janus kinase 2)
- ITGB2 (integrin subunit beta 2)
- TLR4 (toll like receptor 4)
- CLU (clusterin)
- AZU1 (azurocidin 1)
- FCGR3A (Fc gamma receptor IIIa)
- IFNGR1 (interferon gamma receptor 1)
- PLCG2 (phospholipase C gamma 2)
- SYK (spleen associated tyrosine kinase)
- IFI35 (interferon induced protein 35)
- MYO1C (myosin IC)
- IL4 (interleukin 4)
- TREM2 (triggering receptor expressed on myeloid cells 2)
- FOXP1 (forkhead box P1)
- SLC11A1 (solute carrier family 11 member 1)
- AGER (advanced glycosylation end-product specific receptor)
- APP (amyloid beta precursor protein)
- CRTC3 (CREB regulated transcription coactivator 3)
- TLR1 (toll like receptor 1)
- EDN2 (endothelin 2)
- IL13 (interleukin 13)
- CX3CL1 (C-X3-C motif chemokine ligand 1)
- TMEM106A (transmembrane protein 106A)
- SNCA (synuclein alpha)
- FCER2 (Fc epsilon receptor II)
- AIF1 (allograft inflammatory factor 1)
- DYSF (dysferlin)
- TNF (tumor necrosis factor)
- C1QA (complement C1q A chain)
- EHHADH (enoyl-CoA hydratase and 3-hydroxyacyl CoA dehydrogenase)
- ITGAM (integrin subunit alpha M)
